KCNQ1DN (Homo sapiens): relations recorded in MSigDB transcription factor motif sets

KCNQ1DN has its expression controlled by BPTF; ESRRA; ETS1; ETS2; HNF1A; JUN; KAT2B; LEF1; MAZ; MYOD1; MYOG; NHLH1; NR1H3; OR5I1; PAX2; PAX8; PITX2; POU2F1; POU3F2; REPIN1; RFX1; RXRB; SOX9; SP1; SRY.
KCNQ1DN has its expression controlled by STAT5B; TAL1; TCF3; TCF4; TFCP2; UBP1; VSX1.